GO term: thiamine pyrophosphate binding
Species: Aspergillus nidulans FGSC A4
Database: Gene Ontology annotations
Description: Binding to thiamine pyrophosphate, the diphosphoric ester of thiamine. Acts as a coenzyme of several (de)carboxylases, transketolases, and alpha-oxoacid dehydrogenases.
Identifier: GO:0030976
Synonyms: aneurine pyrophosphate binding; cocarboxylase binding; diphosphothiamin binding; thiamin pyrophosphate binding; TPP binding
Parent terms: is a vitamin binding; is a anion binding; is a cation binding; is a quaternary ammonium group binding; is a heterocyclic compound binding; is a sulfur compound binding
Aspect: molecular function
Evidence codes: IBA biological aspect of ancestor; IEA electronic annotation

Genes annotated directly (1):
- ANIA_10214 (indolepyruvate decarboxylase family protein): enables, IBA; IEA

Genes annotated directly: enables, IEA (6):
ANIA_04956 ANIA_04345 kgd1 ANIA_08396 ANIA_10808 pdcA
